# HES6 (hes family bHLH transcription factor 6)

Organism: Homo sapiens
Source: ChEA3 tissue library, pancreas
Content: genes co-expressed with the factor in samples of this tissue

Co-expressed genes (300):
AQP10, CDHR3, TMEM190, NPW, GLYATL3, BTBD17, ELFN1, RP11-404K5.2, LMX1B, FTCD, KCNH6, LARP7P4, MFAP4, LMX1A, PPP2R3B, DDC, RNF224, GFRA3, RP11-40A7.2, PROC, VWA5B2, RPRML, FAR2P4, CHGA, ASIC5,
SLC34A3, WSB1, PAX4, RPRM, RIMBP2, VTN, SI, PNMA3, C2CD4C, VSTM2L, HS3ST4, MPPED1, KCNH8, ERICH3, CDKN1C, CAMKV, LLGL1, FAM181B, PLD3, FEV, KLHDC8B, RP4-669L17.8, GIPR, FBRSL1, MLXIPL,
F7, BTG2, TPH1, KCNT2, CAMSAP3, RCOR2, CCDC162P, MVB12B, AGT, POU3F4, NRXN3, ADGRG4, GUCY2C, IHH, ARID3A, PBXIP1, SOX1, PGM5P4, ARX, CELSR2, FAM171A2, OR2L5, BRSK2, CBARP, KLF2P1,
CACNA2D1, FIGNL2, ACSS3, AC138647.1, RP11-656G20.1, DUSP15, NEUROD4, LRRC4B, KCTD12, CRTC1, CLSTN3, PTCHD3P3, CARTPT, ULK1, HPN, TSPAN32, MTND4P1, RP11-373A6.1, ZNF863P, CRB2, CYSRT1, CADM3, IER2, GPBAR1, TMEM121B,
KDM6B, HES1, ZFTA, MICAL1, IRF2BPL, PPP6R2P1, PHB1P17, TMEM74B, VANGL2, NR2F6, CASKIN1, GLTPD2, MID1IP1, BRSK1, DCX, NINL, HES5, RYR1, RP11-815I9.3, MSI1, CYP4F27P, TTLL10, AC104131.1, WNT6, RERE,
RP11-432M8.19, TDO2, UGT2B24P, UNCX, ITIH1, FAR2P1, LRCH2, AC062016.1, RNF44, MLN, RNF208, RGL3, GPC2, ZNF764, GTF2IP1, F10, FOXA2, HES4, PLEKHG6, PTMS, RBM46, DPYSL5, VPS37D, POU3F3, RFX4,
NPHS1, RDH12, POU3F2, TMEM164, LY6H, VGLL2, CCDC154, ZMYM3, RP11-96L14.8, NCAN, CAMK2N1, RP13-619I2.2, OR8H2, RP11-589F5.4, CELSR3, PHF21B, SBK1, ADORA2A, GPR50, LRRC53, PCBP4, SLC16A11, SOX12, MEIS3, EPOR,
GATA4, GSX2, AC023274.6, HNRNPA0, BCAM, EBF4, EXOC7, NIPSNAP1, IGDCC4, NACAD, SLC6A5, HOXD4, FOXP4, VIL1, OCA2, PRODH2, NDNF, PRKCG, NEUROD1, ADGRA1, TUBB2B, QPRT, IGDCC3, MEX3B, DOT1L,
LRRTM1, FGD1, HOXD3, CHST13, SEZ6L, CTD-2021A8.2, ADGRB2, ZNRF1, AC208162.1, AC225828.1, AC254847.1, ADGRL1, JPH3, EFS, VWCE, TARDBPP2, H1-10, FOXA1, SERPINF2, TMEM178A, NARF, PCDHB5, PAX3, ELSPBP1, GALNT16,
SEMA5B, MAGED4B, IGSF10, HIC2, DPP10, TFAP2B, BIN1, SOX3, GFRA1, ASIC1, CTXN1, LIN7A, UGT2B7, CPZ, TCF3, CERS1, ECE1, PCDH19, BCL7A, MARCKS, PDE6B, MGAM, FAM181A, MEX3D, HOXD1,
ABCB10, SMIM10L2B, RAD1P2, SUGP2, ASIC4, RP11-185O21.1, SLC26A11, CADM4, ZNF775, DBX1, TCP10L2, C20orf96, CCDC8, ANKRD53, CCDC120, RP11-433A19.2, GRIPAP1, RP11-395N6.4, EMID1, RP11-272M24.2, MMP15, SALL1, SOX11, FURIN, TESMIN,
AL031601.4, PLPPR3, FGF11, NR4A1, NHLH1, ISYNA1, IFT27, RP5-961K14.1, EPHX3, KCND1, SSC4D, CXXC4, EGR1, BCRP9, FAM131B, CTB-167G5.7, TLCD4, KIF12, CECR2, ASXL1, CDH12, FGFBP3, C19orf12, PCDHB2, NHLH2
